# Lung_not_cancer_Harvey06_118genes

Organism: Homo sapiens
Source: GeneSigDB
Tissue: Lung not cancer
Study organism: Human
Platform: Affymetrix human genome U133 (HG-U133A and HG-133B)
Source paper: PMID 17115125, SuppTable41

SuppTable 4: Genes differentially expressed in the small airway epithelium of 10 healthy smokers vs 12 healthy non-smokers

Genes (91):
SPON2, KCNB1, CCHCR1, KLHDC7A, CHPT1, ARAP3, GADD45B, H3-3B, RASSF10, FOXA2, UGT1A1, TKT, SYNE3, ALDH3A1, MUCL1, KDM5C, NICN1, CX3CL1, MAOB, EXOSC10, AKR1C2, SAA4, LUC7L2, TALDO1, C1orf53,
AJAP1, PRDX1, FMC1, NQO1, TMEM97, CDKN1C, IL4R, KIAA0513, FDPS, EPB41L2, NXN, ATP6V0A4, CYP1B1, C9orf152, HIPK2, HTATIP2, KHSRP, N4BP1, PGCKA1, PLEKHS1, AKR1B10, AKR1C1, ABHD2, FBRSL1, ZNF232,
PHEX, UCHL1, RDH11, ZNF512B, GPX2, USP42, AP001318.3, DEF8, NT5E, PANK1, MT1F, CNN3-DT, PRXL2B, WNK4, AKR1C3, TCF7L1, C15orf61, SRPX2, TFEB, AL035610.1, PIR, RHOU, RNFT2, LAMB3, CABYR,
PIM3, ME1, CLIP4, CBR3, SKI, FZD8, PCSK6, RPL35A, TLE2, ADH7, NISCH, SEC14L3, CSGALNACT1, SUSD4, PPP1R8, SLC2A1
